Myeloproliferative disorders
Homo sapiens, miEAA, MNDR precursor

microRNAs (27):
- hsa-let-7b
- hsa-let-7c
- hsa-let-7d
- hsa-mir-10a
- hsa-mir-1180
- hsa-mir-1236
- hsa-mir-1247
- hsa-mir-126
- hsa-mir-1287
- hsa-mir-155
- hsa-mir-17
- hsa-mir-20a
- hsa-mir-433
- hsa-mir-511
- hsa-mir-545
- hsa-mir-582
- hsa-mir-589
- hsa-mir-600
- hsa-mir-611
- hsa-mir-619
- hsa-mir-627
- hsa-mir-635
- hsa-mir-641
- hsa-mir-654
- hsa-mir-662
- hsa-mir-769
- hsa-mir-935
